Organism: Mus musculus
Source: Alliance of Genome Resources curated wild-type expression
Aspect: anatomical structure

Genes expressed here (1):
- Foxd3 (forkhead box D3): (TS16, RNA in situ) PMID:11684651

Structure: tail neural crest
Identifier: EMAPA:16881
Parent terms: is a neural crest; part of tail neural plate
